GO0043066 negative regulation of apoptotic process
Homo sapiens, miEAA, miRWalk GO mature

microRNAs (288):
hsa-let-7a-5p, hsa-let-7b, hsa-let-7b-5p, hsa-let-7c, hsa-let-7c-5p, hsa-let-7d, hsa-let-7d-5p, hsa-let-7e, hsa-let-7e-5p, hsa-let-7f-5p, hsa-let-7g, hsa-let-7g-5p, hsa-miR-1-3p, hsa-miR-100-5p, hsa-miR-101-3p, hsa-miR-101-5p, hsa-miR-103a-3p, hsa-mir-106a, hsa-miR-106a-5p, hsa-mir-106b, hsa-miR-106b-5p, hsa-miR-107, hsa-miR-10a-5p, hsa-miR-10b-5p, hsa-miR-122-5p,
hsa-miR-1224-5p, hsa-miR-1226-3p, hsa-miR-1226-5p, hsa-miR-1229-3p, hsa-miR-124-3p, hsa-miR-125a-3p, hsa-miR-125a-5p, hsa-miR-125b-5p, hsa-miR-126-3p, hsa-miR-126-5p, hsa-miR-1260b, hsa-miR-1270, hsa-miR-128-3p, hsa-miR-1285-3p, hsa-miR-129-2-3p, hsa-miR-129-5p, hsa-miR-1296-5p, hsa-miR-1301-3p, hsa-miR-130a-3p, hsa-miR-130b-3p, hsa-miR-130b-5p, hsa-miR-132-3p, hsa-miR-133a-3p, hsa-miR-133b, hsa-miR-134-5p,
hsa-miR-135a-5p, hsa-miR-135b-5p, hsa-miR-136-5p, hsa-miR-137-3p, hsa-miR-138-5p, hsa-miR-139-3p, hsa-miR-139-5p, hsa-miR-140-3p, hsa-miR-140-5p, hsa-miR-141-3p, hsa-miR-142-3p, hsa-miR-143-3p, hsa-miR-144-3p, hsa-miR-145-5p, hsa-miR-146a-5p, hsa-miR-146b-5p, hsa-miR-147a, hsa-miR-148a-3p, hsa-miR-148b-3p, hsa-miR-149-3p, hsa-miR-149-5p, hsa-miR-150-5p, hsa-miR-151a-3p, hsa-miR-151a-5p, hsa-miR-152-3p,
hsa-miR-153-3p, hsa-miR-154-5p, hsa-miR-155-5p, hsa-miR-15a-5p, hsa-miR-15b-5p, hsa-miR-16-5p, hsa-miR-17-3p, hsa-miR-17-5p, hsa-miR-181a-5p, hsa-miR-181b-5p, hsa-miR-181c-5p, hsa-miR-181d-5p, hsa-miR-182-5p, hsa-miR-183-5p, hsa-miR-185-5p, hsa-miR-186-5p, hsa-miR-18a-3p, hsa-miR-18a-5p, hsa-miR-18b-5p, hsa-miR-190a-5p, hsa-miR-191-5p, hsa-miR-1914-5p, hsa-miR-192-5p, hsa-miR-193a-3p, hsa-miR-193b-3p,
hsa-miR-194-5p, hsa-miR-195-5p, hsa-miR-196a-5p, hsa-miR-196b-5p, hsa-miR-197-3p, hsa-miR-199a-3p, hsa-miR-199a-5p, hsa-miR-19a-3p, hsa-miR-19b-1-5p, hsa-miR-19b-3p, hsa-miR-200a-3p, hsa-miR-200b-3p, hsa-miR-200c-3p, hsa-miR-203a-3p, hsa-miR-204-5p, hsa-miR-205-5p, hsa-miR-208a-3p, hsa-miR-208b-3p, hsa-miR-20a-5p, hsa-miR-20b-5p, hsa-miR-21-5p, hsa-miR-210-3p, hsa-miR-212-3p, hsa-miR-214-3p, hsa-miR-215-5p,
hsa-miR-216a-5p, hsa-miR-217-5p, hsa-miR-218-5p, hsa-miR-22-3p, hsa-miR-221-3p, hsa-miR-222-3p, hsa-miR-223-3p, hsa-miR-224-5p, hsa-miR-23a-3p, hsa-miR-23b-3p, hsa-miR-24-2-5p, hsa-miR-24-3p, hsa-miR-25-3p, hsa-miR-26a-5p, hsa-miR-26b-5p, hsa-miR-27a-3p, hsa-miR-27b-3p, hsa-miR-28-5p, hsa-miR-296-3p, hsa-miR-296-5p, hsa-miR-298, hsa-miR-299-3p, hsa-miR-299-5p, hsa-miR-29a-3p, hsa-miR-29b-3p,
hsa-miR-29c-3p, hsa-miR-301a-3p, hsa-miR-301b-3p, hsa-miR-302a-3p, hsa-miR-302b-3p, hsa-miR-302c-3p, hsa-miR-302d-3p, hsa-miR-30a-3p, hsa-miR-30a-5p, hsa-miR-30b-5p, hsa-miR-30c-5p, hsa-miR-30d-5p, hsa-miR-30e-5p, hsa-miR-31-5p, hsa-miR-3144-3p, hsa-miR-3176, hsa-miR-32-5p, hsa-miR-320a-3p, hsa-miR-320b, hsa-miR-320c, hsa-miR-324-3p, hsa-miR-324-5p, hsa-miR-326, hsa-mir-328, hsa-miR-328-3p,
hsa-miR-330-3p, hsa-miR-331-3p, hsa-miR-335-5p, hsa-miR-338-3p, hsa-miR-339-5p, hsa-miR-33a-5p, hsa-miR-340-5p, hsa-miR-342-3p, hsa-miR-345-5p, hsa-miR-34a-3p, hsa-miR-34a-5p, hsa-miR-34b-3p, hsa-miR-34b-5p, hsa-miR-34c-5p, hsa-miR-361-5p, hsa-miR-3615, hsa-miR-363-3p, hsa-miR-365a-3p, hsa-miR-370-3p, hsa-miR-372-3p, hsa-miR-373-3p, hsa-miR-374a-5p, hsa-miR-375-3p, hsa-miR-376a-3p, hsa-miR-376c-3p,
hsa-miR-377-3p, hsa-miR-378a-3p, hsa-miR-378a-5p, hsa-miR-380-5p, hsa-miR-383-5p, hsa-miR-3929, hsa-miR-421, hsa-miR-423-3p, hsa-miR-423-5p, hsa-miR-424-5p, hsa-miR-425-5p, hsa-miR-429, hsa-miR-449a, hsa-miR-449b-5p, hsa-miR-449c-5p, hsa-miR-450b-5p, hsa-miR-451a, hsa-miR-454-3p, hsa-miR-455-3p, hsa-miR-484, hsa-miR-485-5p, hsa-miR-488-5p, hsa-mir-491, hsa-miR-491-5p, hsa-miR-494-3p,
hsa-miR-497-5p, hsa-miR-500a-3p, hsa-miR-500a-5p, hsa-miR-503-5p, hsa-miR-504-5p, hsa-miR-505-5p, hsa-miR-506-3p, hsa-miR-513a-3p, hsa-miR-515-3p, hsa-miR-519a-3p, hsa-miR-519b-3p, hsa-miR-519c-3p, hsa-miR-519d-3p, hsa-miR-519e-3p, hsa-miR-520a-3p, hsa-miR-520b-3p, hsa-mir-520c, hsa-miR-520c-3p, hsa-miR-520g-3p, hsa-miR-520h, hsa-miR-522-3p, hsa-miR-542-5p, hsa-miR-545-3p, hsa-miR-550a-3p, hsa-miR-559,
hsa-miR-562, hsa-miR-572, hsa-miR-589-5p, hsa-miR-605-5p, hsa-miR-608, hsa-miR-612, hsa-miR-615-3p, hsa-miR-620, hsa-miR-624-3p, hsa-miR-629-3p, hsa-miR-630, hsa-miR-639, hsa-miR-652-3p, hsa-miR-654-3p, hsa-miR-657, hsa-miR-671-5p, hsa-miR-7-5p, hsa-miR-708-5p, hsa-miR-744-5p, hsa-miR-760, hsa-miR-769-3p, hsa-miR-769-5p, hsa-miR-874-3p, hsa-miR-877-3p, hsa-miR-877-5p,
hsa-miR-9-5p, hsa-miR-92a-1-5p, hsa-miR-92a-3p, hsa-miR-92b-3p, hsa-miR-93-3p, hsa-miR-93-5p, hsa-miR-935, hsa-miR-940, hsa-miR-941, hsa-miR-942-5p, hsa-miR-96-5p, hsa-miR-98-5p, hsa-miR-99a-5p
